# retrograde protein transport, ER to cytosol

Organism: Macaca mulatta
Source: Gene Ontology annotations
Aspect: biological process
Evidence codes: IBA biological aspect of ancestor; IEA electronic annotation

The directed movement of unfolded or misfolded proteins from the endoplasmic reticulum to the cytosol through the translocon.

Genes annotated directly (3):
- F6TSW2: involved in, IBA
- BCAP29 (B cell receptor associated protein 29): involved in, IBA
- BCAP31 (B cell receptor associated protein 31): involved in, IBA

Genes annotated directly: involved in, IEA (15):
SEC61B, FAF2, VCP, HSP90B1, SEL1L, DERL1, TMEM129, HM13, HERPUD1, UFD1, DERL2, NPLOC4, SYVN1, RHBDD1, AUP1

Identifier: GO:0030970
Synonyms: protein dislocation from ER; protein retrotranslocation, ER to cytosol; retrograde protein transport, endoplasmic reticulum to cytosol
Parent terms: is a protein transport; part of ERAD pathway
